postsynaptic neurotransmitter receptor internalization
Bos taurus, Gene Ontology annotations

A receptor-mediated endocytosis process that results in the internalization of a neurotransmitter receptor from the postsynaptic membrane endocytic zone into an endocytic vesicle.

Identifier: GO:0098884
Synonyms: postsynaptic neurotransmitter receptor endocytosis
Parent terms: is a vesicle-mediated transport in synapse; is a regulation of postsynaptic membrane neurotransmitter receptor levels; is a neurotransmitter receptor internalization; is a postsynaptic endocytosis
Aspect: biological process
Evidence codes: IBA biological aspect of ancestor; IEA electronic annotation

Genes annotated directly (4):
- AP2B1 (adaptor related protein complex 2 subunit beta 1): involved in, IEA
- AP2M1 (adaptor related protein complex 2 subunit mu 1): involved in, IBA
- AP3M1 (adaptor related protein complex 3 subunit mu 1): involved in, IBA; IEA
- MYO6 (myosin VI): involved in, IEA
